Organism: Xenopus laevis
Source: Gene Ontology annotations
Aspect: cellular component
Evidence codes: IEA electronic annotation; ISS sequence or structural similarity

Genes annotated directly (1):
- eny2.L (enhancer of yellow 2 homolog L homeolog): part of, IEA; ISS

Genes annotated directly: part of, IEA (14):
atxn7l3.L, atxn7l3.S, eny2.S, sgf29.S, supt20h.L, supt20h.S, supt3h.L, supt7l.L, supt7l.S, tada1.L, taf12.L, taf12.S, taf6.L, taf6l.S

GO term: SAGA complex
A SAGA-type histone acetyltransferase complex that deubiquitinates H2A and/or H2B. This complex is organized into several functional submodules: a structural core including the activator binding module and consisting of ADA1 or a homolog, members of the SPT and TAF protein families as well as promotor recruitment factor TRRAP/TRA1, a histone acetyltransferase (HAT) module consisting of GCN5/KAT2A or PCAF/KAT2B, ADA2, ADA3/NGG1, and SGF29 or homologues thereof, a histone deubiquitinase (DUB) module consisting of ATXN7/SGF73, ATXN7L3/SGF11, ENY2/SUS1 and USP22/UBP8 or homologues thereof, and in some taxa a splicing module consisting of SF3B3 and SF3B5 or homologues thereof (not in fungi). In budding yeast also contains Spt8 which distinguishes it from SAGA-like (SLIK) complex (GO:0046695).
Identifier: GO:0000124
Synonyms: Spt-Ada-Gcn5-acetyltransferase complex
Parent terms: is a SAGA-type complex; is a peptidase complex
